Organism: Homo sapiens
Source: Harmonizome dataset GO Biological Process Annotations 2023
Set type: biological process
Association: gene-biological process associations from curated gene annotations
Measurement: association by literature curation

Genes (11):
CFL2 F2RL1 KATNB1 NES PDXP PLEK SEMA5A SLN STMN2 TRPV4 VIL1

Gene set: positive regulation of protein depolymerization
Any process that activates or increases the frequency, rate or extent of protein depolymerization. (Gene Ontology, GO_1901881)
Link: http://amigo.geneontology.org/amigo/term/GO_1901881
